GO term: regulation of nucleotide-binding oligomerization domain containing 1 signaling pathway
Species: Rattus norvegicus
Database: Gene Ontology annotations
Description: Any process that modulates the frequency, rate, or extent of the nucleotide-binding oligomerization domain containing 1 (NOD1) pathway.
Identifier: GO:0070428
Synonyms: regulation of NOD1 signaling pathway; regulation of nucleotide-binding oligomerization domain containing 1 signalling pathway
Parent terms: is a regulation of nucleotide-binding domain, leucine rich repeat containing receptor signaling pathway
Regulates: regulates nucleotide-binding oligomerization domain containing 1 signaling pathway
Child terms with annotated genes: negative regulation of nucleotide-binding oligomerization domain containing 1 signaling pathway (1); positive regulation of nucleotide-binding oligomerization domain containing 1 signaling pathway (3)
Aspect: biological process
Evidence codes: ISO sequence orthology

Genes annotated directly (1):
- Peli3 (pellino E3 ubiquitin protein ligase family member 3): acts upstream of or within, ISO

Further genes annotated to more specific terms (4):
- Tnfaip3 (TNF alpha induced protein 3)
- Tlr4 (toll-like receptor 4)
- Slc15a4 (solute carrier family 15 member 4)
- Slc46a2 (solute carrier family 46, member 2)
